Organism: Homo sapiens
Source: miEAA, miRTarBase mature

microRNAs (89):
hsa-miR-3678-3p, hsa-miR-1258, hsa-miR-5681a, hsa-miR-222-5p, hsa-miR-4709-3p, hsa-miR-4710, hsa-miR-4322, hsa-miR-4296, hsa-miR-4265, hsa-miR-4534, hsa-miR-4779, hsa-miR-6738-5p, hsa-miR-6739-5p, hsa-miR-6514-5p, hsa-miR-6750-5p, hsa-miR-3679-3p, hsa-miR-1914-3p, hsa-miR-4662b, hsa-miR-6774-5p, hsa-miR-199a-3p, hsa-miR-6507-3p, hsa-miR-1265, hsa-miR-423-5p, hsa-miR-4306, hsa-miR-4510,
hsa-miR-4763-3p, hsa-miR-504-3p, hsa-miR-6734-5p, hsa-miR-9500, hsa-miR-3129-5p, hsa-miR-122-5p, hsa-miR-548m, hsa-miR-765, hsa-miR-4433a-3p, hsa-miR-4647, hsa-miR-92a-3p, hsa-miR-4426, hsa-miR-3153, hsa-miR-193b-5p, hsa-miR-186-5p, hsa-miR-7150, hsa-miR-4662a-5p, hsa-miR-6733-5p, hsa-miR-5194, hsa-miR-6721-5p, hsa-miR-185-5p, hsa-miR-744-5p, hsa-miR-665, hsa-miR-1249-5p, hsa-miR-199b-3p,
hsa-miR-936, hsa-miR-4768-3p, hsa-miR-5584-5p, hsa-miR-4644, hsa-miR-4736, hsa-miR-2392, hsa-miR-4282, hsa-miR-6124, hsa-miR-296-3p, hsa-miR-2467-3p, hsa-miR-6133, hsa-miR-6731-5p, hsa-miR-6130, hsa-miR-3127-3p, hsa-miR-1252-5p, hsa-miR-16-5p, hsa-miR-4668-5p, hsa-miR-4699-5p, hsa-miR-3184-5p, hsa-miR-8085, hsa-miR-551b-5p, hsa-miR-6797-5p, hsa-miR-6888-5p, hsa-miR-651-3p, hsa-miR-8082,
hsa-miR-6756-3p, hsa-miR-497-3p, hsa-miR-6732-5p, hsa-miR-6129, hsa-miR-3914, hsa-miR-1207-5p, hsa-miR-6822-5p, hsa-miR-3133, hsa-miR-6127, hsa-miR-4722-5p, hsa-miR-548c-3p, hsa-miR-6730-5p, hsa-miR-6760-5p, hsa-miR-6826-3p

microRNA set: MLF2
